Organism: Homo sapiens
Source: Enrichr library Tabula Sapiens
Set type: marker genes of a cell type
Resource: https://tabula-sapiens-portal.ds.czbiohub.org/

Genes (101):
- CPE (carboxypeptidase E)
- RPLP1 (ribosomal protein lateral stalk subunit P1)
- CHGB (chromogranin B)
- RPL39 (ribosomal protein L39)
- MT-CO3 (mitochondrially encoded cytochrome c oxidase III)
- MT-ND4L (mitochondrially encoded NADH 4L dehydrogenase)
- MT-ND4 (mitochondrially encoded NADH dehydrogenase 4)
- MT-CYB (mitochondrially encoded cytochrome b)
- ERO1B (endoplasmic reticulum oxidoreductase 1 beta)
- RPS18 (ribosomal protein S18)
- RPL14 (ribosomal protein L14)
- RPL5 (ribosomal protein L5)
- RPL29 (ribosomal protein L29)
- RPL37A (ribosomal protein L37a)
- MT-ND3 (mitochondrially encoded NADH dehydrogenase 3)
- RPL27A (ribosomal protein L27a)
- RPL18 (ribosomal protein L18)
- MT-CO1 (mitochondrially encoded cytochrome c oxidase I)
- RPL9 (ribosomal protein L9)
- RPL35 (ribosomal protein L35)
- RPS7 (ribosomal protein S7)
- RPL30 (ribosomal protein L30)
- RPL6 (ribosomal protein L6)
- RPL23A (ribosomal protein L23a)
- RPS29 (ribosomal protein S29)
- EIF1 (eukaryotic translation initiation factor 1)
- TPT1 (tumor protein, translationally-controlled 1)
- RPS9 (ribosomal protein S9)
- RPS4X (ribosomal protein S4 X-linked)
- MT-CO2 (mitochondrially encoded cytochrome c oxidase II)
- RPS14 (ribosomal protein S14)
- RPL35A (ribosomal protein L35a)
- BTG1 (BTG anti-proliferation factor 1)
- RPS6 (ribosomal protein S6)
- RPS27A (ribosomal protein S27a)
- CLU (clusterin)
- MT-ND2 (mitochondrially encoded NADH dehydrogenase 2)
- RPS13 (ribosomal protein S13)
- JUN (Jun proto-oncogene, AP-1 transcription factor subunit)
- RPL15 (ribosomal protein L15)
- RACK1 (receptor for activated C kinase 1)
- CALM1 (calmodulin 1)
- SCG5 (secretogranin V)
- MT-ATP6 (mitochondrially encoded ATP synthase 6)
- GNAS (GNAS complex locus)
- ZKSCAN1 (zinc finger with KRAB and SCAN domains 1)
- INS (insulin)
- RPS15 (ribosomal protein S15)
- RPL7A (ribosomal protein L7a)
- TIMP1 (TIMP metallopeptidase inhibitor 1)
- RPS8 (ribosomal protein S8)
- MT-ND5 (mitochondrially encoded NADH dehydrogenase 5)
- SERF2 (small EDRK-rich factor 2)
- SSR4 (signal sequence receptor subunit 4)
- LUC7L3 (LUC7 like 3 pre-mRNA splicing factor)
- RPS24 (ribosomal protein S24)
- FAU (FAU ubiquitin like and ribosomal protein S30 fusion)
- TTR (transthyretin)
- RPL11 (ribosomal protein L11)
- MT-ND1 (mitochondrially encoded NADH dehydrogenase 1)
- TMSB4X (thymosin beta 4 X-linked)
- RPL34 (ribosomal protein L34)
- RPS28 (ribosomal protein S28)
- RPLP2 (ribosomal protein lateral stalk subunit P2)
- RPL36 (ribosomal protein L36)
- RPS3A (ribosomal protein S3A)
- RPL41 (ribosomal protein L41)
- SEC11C (SEC11 homolog C, signal peptidase complex subunit)
- PNISR (PNN interacting serine and arginine rich protein)
- HSPB1 (heat shock protein family B (small) member 1)
- GHRL (ghrelin and obestatin prepropeptide)
- RPL13A (ribosomal protein L13a)
- PPY (pancreatic polypeptide)
- RPL21 (ribosomal protein L21)
- RPL8 (ribosomal protein L8)
- RPS16 (ribosomal protein S16)
- RPL32 (ribosomal protein L32)
- FTL (ferritin light chain)
- MEIS2 (Meis homeobox 2)
- ELF3 (E74 like ETS transcription factor 3)
- RPS3 (ribosomal protein S3)
- RPS20 (ribosomal protein S20)
- RPL19 (ribosomal protein L19)
- B2M (beta-2-microglobulin)
- RPS27 (ribosomal protein S27)
- CIRBP (cold inducible RNA binding protein)
- CHGA (chromogranin A)
- HSP90AB1 (heat shock protein 90 alpha family class B member 1)
- CD63 (CD63 molecule)
- RPL37 (ribosomal protein L37)
- PCSK1N (proprotein convertase subtilisin/kexin type 1 inhibitor)
- RPS2 (ribosomal protein S2)
- EEF1A1 (eukaryotic translation elongation factor 1 alpha 1)
- PFDN5 (prefoldin subunit 5)
- DST (dystonin)
- RPS11 (ribosomal protein S11)
- AQP3 (aquaporin 3 (Gill blood group))
- RPL3 (ribosomal protein L3)
- FTH1 (ferritin heavy chain 1)
- AKAP9 (A-kinase anchoring protein 9)
- RPS23 (ribosomal protein S23)

Gene set: Pancreas-pancreatic Pp Cell
